Abnormal substantia nigra morphology
Homo sapiens, Human Phenotype Ontology gene annotations

A structural anomaly of the substantia nigra, which is a midbrain dopaminergic nucleus which has a critical role in modulating motor movement and reward functions as part of the basal ganglia circuitry.

Identifier: HP:0045007
Synonyms: Abnormality of the substantia nigra
Parent terms: is a Abnormal basal ganglia morphology; is a Abnormal midbrain morphology
Child terms with annotated genes: Substantia nigra gliosis (14); Iron accumulation in substantia nigra (4); Substantia nigra hypointensity on susceptibility-weighted imaging (1); Thinning of the substantia nigra pars compacta (1); Substantia nigra dopaminergic neuron loss (1)

Genes with this phenotype in their diseases (5):
- SPG11 (SPG11 vesicle trafficking associated, spatacsin): Autosomal recessive spastic paraplegia type 11 (ORPHA:2822, occasional)
- IMPDH2 (inosine monophosphate dehydrogenase 2): Autosomal dominant dopa-responsive dystonia (ORPHA:98808, frequent)
- GCH1 (GTP cyclohydrolase 1): Autosomal dominant dopa-responsive dystonia (ORPHA:98808, frequent)
- NR4A2 (nuclear receptor subfamily 4 group A member 2): Autosomal dominant dopa-responsive dystonia (ORPHA:98808, frequent)
- ATXN2 (ataxin 2): Spinocerebellar ataxia type 2 (ORPHA:98756, very frequent)

Further genes annotated to more specific terms (18):
ADH1C, ATXN3, ATXN8OS, FBXO7, FTL, GBA1, LRRK2, MAPT, MT-TT, PRKN, RAB32, SLC44A1, SNCA, SNCAIP, TBCE, TBP, VPS41, WDR45
